Organism: Caenorhabditis elegans
Source: WormBase anatomy annotations

Genes expressed here (3):
- hlh-1 (Myoblast determination protein 1 homolog): WBPaper00001358
- egl-18 (Putative transcription factor egl-18): WBPaper00004833
- elt-6 (Transcription factor elt-6): WBPaper00004833

Structure: MSaappppp
Embryonic cell of pedigree MSaappppp.
Identifier: WBbt:0006397
Parent terms: is a body wall muscle cell from MS lineage; is a embryonic cell; is a VML muscle
